Organism: Homo sapiens
Source: DisGeNET, all sources
Class: Neoplastic Process

Score 0.3 or more (8):
KMT2A, LYL1, MECOM, TERT, POT1, IPCEF1, AICDA, CLPTM1L

Score 0.1 to 0.3 (4):
TAL1, ATM, ABL1, C11orf65

Score below 0.1, mostly text-mined (276):
ETV6, BCR, NOTCH1, RUNX1, CD19, CD34, CDKN2A, IGH, ABCB1, ARR3, CASR, CXADR, FLT3, MPO, MYC, PAX5, PRKAR1A, SPG7, NR1I3, TRIM13, TBC1D9, CXADRP1, BCL2, CD38, ERG,
EVPL, JAK2, TP53, TMEM132D, MS4A1, CDKN2B, FGFR1, NR3C1, IL1B, PBX1, IKZF1, KRT20, AKT1, ANPEP, BCL6, BMI1, CD22, CD40, CD44, CSF1R, CSF3, DNTT, FCER2, GFI1, TLX1,
IL2RA, CXCL8, IL15, LCK, MME, NUP98, PDGFRA, CXCL12, TCF3, TRBV20OR9-2, TNF, ZAP70, CXCR4, CNTNAP1, SIRT1, HPGDS, TLX3, LEF1, FBXW7, ASPG, ALK, AMPD1, ASIP, ASPA, AXL,
OPN1SW, CEACAM1, ZFP36L1, ZFP36L2, BTK, BUB1, C3, CASP8, CASP10, RUNX1T1, SERPINA6, CD36, CD58, CDK2, CD52, CDX2, CEBPA, CSF2, CSF3R, CTLA4, CTSG, ATN1, E2F1, EIF4E, CTTN,
ENG, EPHA1, EPHA3, ETS1, EZH2, FDPS, FES, FOXO3, GATA1, GATA3, GFER, GML, GRB2, MSH6, HOXC5, HSP90AA1, IFNB1, IGF1, IGF1R, IGFBP7, RBPJ, IL3, IL3RA, IL6, IL10,
IL11, IL16, ISG20, ITGA4, ITGAM, ITPR1, KIT, KRT7, LMO2, LYN, MXD1, MDK, MDM2, MLH1, MPL, MTAP, MTHFR, MYCN, MYOD1, NFIL3, NKX3-1, NOTCH2, NOTCH3, NPM1, NRAS,
ODC1, SIX6, SERPINE1, PDK3, PLAT, PLD2, POMC, PPARA, MAPK3, MAP2K1, EIF2AK2, PRTN3, PSMB6, PTEN, PTGS2, PTN, PTPN11, PTPRC, RAG1, RAP1GDS1, RPS14, S100A8, SELPLG, SIAH2, SOX11,
SPP1, STAT3, STAT5A, STAT5B, ABCC8, SYK, MAP3K7, ZEB1, TRG, TRGC1, TLR4, NR2E1, TP53BP2, TPMT, TYK2, UCN, VPREB1, TRPV1, WNT9A, WT1, YY1, CLLS2, CMAHP, TNFSF13, CFLAR,
NOL3, PDLIM7, GGPS1, ATG5, ZEB2, SH2B3, CTDSPL, PRMT5, MERTK, EBP, HPSE, IL24, KLRK1, NT5C2, ATP11A, FBXW11, TFIP11, B3GAT1, AFF4, IGHV3OR16-7, IGHV3-69-1, DLL1, UHRF1, BLNK, A1CF,
TRPV2, SCLY, TRIM33, WWOX, TLR9, ELP2, QRSL1, SMPD3, FMN2, BACH2, GAS5, DERL1, IRX3, TBL1XR1, BAALC, COL18A1, DOCK8, ROPN1L, GLIS2, KDM2B, ABCC11, WNT3A, SLC25A21, MYADM, RCSD1,
CMPK2, SLCO6A1, PDIK1L, ZNF384, ZEB1-AS1, GCSAM, ASPM, PGP, GSTK1, LINC01194, MIR142, MIR155, MIR186, MIR196A1, MIR222, MIR31, MIR196B, TARP, JPX, MIR625, MIR652, KLRC4-KLRK1, COMMD3-BMI1, LOC102723407, LOC102724971,
H3P10

Disease: Lymphoid leukemia
UMLS: C0023448
